MP_ABNORMAL_FOREHEAD_MORPHOLOGY
Mus musculus, MSigDB 2026.2.Mm, Mammalian Phenotype Ontology

any structural anomaly of the part of the face above the eyes; in human anatomy, the forehead is the fore part of the head, an area of the head bounded by three features, two of the skull and one of the scalp; the top of the forehead is marked by the hairline, the edge of the area where hair on the scalp grows while the bottom of the forehead is marked by the supraorbital ridge, the bone feature of the skull above the eyes; the two sides of the forehead are marked by the temporal ridge, a bone feature that links the supraorbital ridge to the coronal suture line and beyond

Exact source: MP:0030031

Members (25):
Lrp2, Cpap, Lrrc56, Rogdi, Hr, Lhx2, Col11a2, Tmem53, Ccm2, Col2a1, Fgf9, Rb1, Pgap1, Kptn, Cycs, Baz1b, Nedd4, Atr, Apaf1, Tpo, Cdk2ap1, Prickle1, Gli3, Pole4, Snai2
